Organism: Macaca mulatta
Source: Gene Ontology annotations
Aspect: biological process
Evidence codes: IEA electronic annotation

Genes annotated directly: involved in, IEA (9):
- DECR2 (2,4-dienoyl-CoA reductase 2)
- NME1 (NME/NM23 nucleoside diphosphate kinase 1)
- NME2 (NME/NM23 nucleoside diphosphate kinase 2)
- NME3 (NME/NM23 nucleoside diphosphate kinase 3)
- NME4 (NME/NM23 nucleoside diphosphate kinase 4)
- NME5 (NME/NM23 family member 5)
- NME6 (NME/NM23 nucleoside diphosphate kinase 6)
- NME7 (NME/NM23 family member 7)
- NME9 (NME/NM23 family member 9)

GO term: UTP biosynthetic process
The chemical reactions and pathways resulting in the formation of UTP, uridine (5'-)triphosphate.
Identifier: GO:0006228
Synonyms: UTP anabolism; UTP biosynthesis; UTP formation; UTP synthesis
Parent terms: is a nucleoside triphosphate biosynthetic process; is a pyrimidine ribonucleoside triphosphate biosynthetic process; is a pyrimidine ribonucleotide biosynthetic process; is a UTP metabolic process
